# SOX14 (SRY-box transcription factor 14)

Organism: Homo sapiens
Source: ChEA3 tissue library, hematopoietic
Content: genes co-expressed with the factor in samples of this tissue

Co-expressed genes (300):
C2CD4C, SOX2, OTX2, POU5F1, KIF1A, EMILIN3, HOXC13, EEF1A2, DUSP9, COL2A1, GPC3, SMIM10L2A, NKX6-1, NKX2-2, SOX21, PALM3, GBX1, GPC4, KCNS3, PEG10, LINGO1, TMEM59L, GPRC5B, SALL3, CAMSAP3,
ELOVL2, SHISA3, ART5, GABRA5, SYPL2, CNN2P12, C1QL4, FAM131C, GSTM3P1, KCNJ4, HOXD13, DAZL, RP11-746P2.3, SMTNL2, GOLGA2P7, VAX2, FA2H, RP11-178C3.8, PTPRU, SH2D5, NALF2, LHX2, SLC7A3, RP11-713C19.1, FOXA1,
VWA1, RPRM, COL26A1, PRIMA1, C1QL1, DPYSL5, CCNO, KISS1R, SLC26A10P, EFNA2, RPL4, TUBB2B, TMEM54, PCDHB5, CBS, RP11-5P18.10, GNG13, CRYBB3, RIMS4, CD276, LGR4, BRSK2, SOWAHA, FEZF1, HS6ST2,
IRS4, PLAAT1, LGI2, UCHL1, PACSIN3, SAPCD2, MDK, POU3F2, RP11-472G23.3, IRX2-DT, HOXA13, MYO10, WNK2, SCARF2, CDX2, NKX3-2, PPP4R4, ASPNAT, KLRG2, FOXD3, PRSS35, B4GALNT4, EFNB1, PFN2, EN2,
ELOVL4, JAG2, DLX5, ADAM11, CDS1, AC007325.2, ALX1, HOXD12, SMARCA1, CACNA2D2, PKM, SCGB1D2, CTC-830E23.1, TRIM9, KB-1269D1.8, KLHL17, GBX2, KCNG3, HS3ST6, HSPA12A, FNDC4, FGF4, PRSS12, CERS1, RP11-248B24.5,
RP11-182J1.11, SYT6, RCOR2, ZNF536, RP11-364B14.3, B4GALNT3, BHLHA9, PAX2, PDPN, SALL1, RP11-573D15.1, KLHL25, HOXD4, STEAP1, EPOP, ARHGAP36, MARK1, WLS, COL4A6, TOMM40, PGRMC1, CTXN1, PRR23A, CCKBR, VPS37D,
AEN, ARHGEF25, FOXN4, UBE2SP1, CASKIN1, CLDN3, MSI1, PRSS3P4, OLFM2, CLDN34, FZD9, TENM3, FTH1P19, ANO4, HOXC11, MAPK4, TLX1, CDO1, PSAT1, FBXO2, DAB2IP, B4GALNT1, NLGN2, SLC4A11, DPYSL4,
PABPC1L2B, TSPAN12, RPL7P16, CBARP, HSD11B2, ERICH5, PCDHA3, MARK2P15, ABCG4, PLK1, PRR36, PCDHB12, RP11-357K9.2, CWH43, AZGP1P2, RP11-746P2.5, ATOH1, UBE2S, RP1-62D2.4, GPR37, CPNE4, TUBA1C, AMELX, CTD-2535P7.2, STEAP2,
KCTD8, FOXE1, DBN1, TBCD, FGFR1, ARFGEF3, OGDHL, ARHGAP39, ASIC1, SOX8, KITLG, RP11-64K7.1, RP1-27C22.1, ABCA3, NKX2-4, PTMS, MARCKSL1, KLK3, IL20RA, LYPD6, LRFN5, LPCAT1, POU3F1, NELL2, FBLN1,
RP11-328P23.2, CMTM4, RP11-22B10.3, PCDHGB1, PIANP, DAG1, AR, RP11-512G4.1, LRRN1, RP11-345E19.2, IGFBPL1, ST6GALNAC5, SHC2, RAC3, CELSR2, KLK2, GDF1, PRELID3BP2, LRIG3, TEAD2, ATP6V0E2, DMRTA2, PTPRF, RP11-386M24.5, NCSTNP1,
AC093787.1, TFAP2C, SLC39A2, UBE2FP2, PCBP4, TSPAN8, HPCA, NUDT11, SLC45A2, FBXL7, RAB15, TGFB2, SLC6A8, SMIM10L2B, LRRTM3, FHOD3, TUBB4A, SMS, POU3F3, USP9YP6, RP11-152F13.10, CKB, PDZD4, PCDHA7, PPP1R1A,
RTN4RL1, NCKAP1, DLX4, ENAH, SNX7, SCRN1, DNAH5, IL9, NPTX1, RP11-438F14.10, PHKA1, TRAM1L1, CEP170B, NGEF, NXPH4, DBNDD1, AMACR, SRRM3, TSPAN1, PCDHB3, RPS15AP34, MICOS10P4, KLC2, PLA2G2A, RP11-689E3.2
